Lung_Larsen07_111genes
Homo sapiens, GeneSigDB

Supplementary Table II. 111-gene classifier for lung SCC recurrence. U133A indicates corresponding Affymetrix probe  if present  in the test set. P value and Hazards Ratio (HR) in relation to time to recurrence (Recurrence) analysis and time to cancer-rel

Tissue: Lung
Study organism: Human
Platform: affy_U133A
Source paper: PMID 17082175, Table21

Genes (76):
ABCA1 ACOT2 ARFGEF2 ASB7 ATP6V0A1 ATR BRWD1 CABP5 CAPN3 CDH20 CEP70 CES1 CHD2 CLPX COX15 CRISP3 CSMD2 DCLRE1C DOCK2 DUS4L DYM EML2 ENPP6 EVPL FAAP20
FIRRM FRMD4A FTL GOLPH3L HACD1 HNRNPA1P31 HSPG2 IL7R IMP4 ITCH KCNMA1 KLHL3 LMLN LRIG2 MAF NR1D2 NT5C1B-RDH14 PDCD10 PDZD2 PGBD5 PIN1P1 PLAAT1 POGLUT1 POLR3G PPM1B
PRLR PTPN21 PTPRC RAB11FIP4 RHBDF1 RN7SK RSPRY1 SCGB1D1 SCGB2A1 SDR39U1 SEL1L STEAP1 STX11 SUPT20H TF TIAM1 TMEM258 TMEM47 TPBG TPMT TRA2B TRIM22 TRNAU1AP USB1 ZNF292
ZNF302
